Organism: Danio rerio
Source: FishEnrichr library GO Cellular Component 2018
Set type: genes annotated to a Gene Ontology cellular component

Genes (29):
arv1 LOC100005038 LOC100331508 sept2 septin10 septin12 septin15 septin3 septin4a septin5a septin5b septin6 septin7a septin7b septin8a septin8b septin9a septin9b si:ch211-282j17 si:ch211-285c6 si:ch73-170d6 si:dkey-187j14 si:dkey-201l21 zgc:162239 zgc:171695
zgc:172065 zgc:172075 zgc:195077 zgc:63587

Set: cell cortex part (GO:0044448)
